# Lhx2 (LIM homeobox protein 2)

Organism: Mus musculus
Source: DoRothEA
Confidence scale: A (highest, curated) to E (lowest, predicted from motifs or co-expression)

Confidence C, positive mode of regulation (10):
Adgrl3, Ccnd1, Cdk14, Fmn2, Glis3, Mid1, Mitf, Sox6, Zbtb20, Zfp608
